Organism: Drosophila melanogaster
Source: Gene Ontology annotations
Aspect: biological process
Evidence codes: IMP mutant phenotype

Genes annotated directly (4):
- alphaTub67C (alpha-Tubulin at 67C): involved in, IMP PMID:9490633
- polo (polo): involved in, IMP PMID:10954431
- spd-2 (spindle defective 2): involved in, IMP PMID:17919907; IMP PMID:18291647
- wisp (wispy): involved in, IMP PMID:10747060

GO term: sperm aster formation
Formation and organization of an aster composed of microtubule arrays originating from the sperm basal body and extending virtually to the egg periphery. The sperm aster ensures the appropriate positioning of the male and female pronuclei.
Identifier: GO:0035044
Parent terms: is a microtubule cytoskeleton organization; part of single fertilization
